DB
Homo sapiens, Harmonizome dataset COSMIC Cell Line Gene Mutation Profiles

disease: large cell lymphoma (Cell Line Ontology, CLO_0002709)

Set type: cell line
Association: gene-cell line associations by mutation of gene in cell line
Measurement: gene mutation by data aggregation

Genes (433):
CILP, OR5D16, THBS2, NR4A3, ASIC3, C5AR2, LILRA1, UGT2B4, PTPRT, ARID4A, TMEM219, ZPBP, DLC1, SETD6, RYR3, DYNC1H1, COLGALT2, EPB41L4B, MED13L, USH2A, EXPH5, TANC1, GZF1, WRN, GADL1,
BCAM, PON3, SSTR2, SPATA31D1, IGFN1, PEG3, PRKN, NOL9, PFKFB1, TOP3B, DNAAF5, HERC5, ATRN, KIFC3, TRPV1, ORC3, TREML1, PTGR1, PPP2R3A, GCN1, IL1RAP, LMCD1, PIM1, SLC2A14, MGAM,
DCHS1, MAGEA12, CUBN, ABCC1, EHMT2, SP6, SVIL, FBXO24, NLRX1, SACK1D, ADAM15, RIPOR2, DCAF12L1, PCDH15, PRSS55, SRSF1, SCUBE2, CYP2A6, TLK2, ZFHX4, SUN3, MEI1, SSTR1, ZBTB40, OR2H1,
TMEM132D, PRAMEF7, RAB6A, TAF15, CNNM3, CYP2A7, PGGHG, DEFB121, PREX2, MFHAS1, GPR87, NOTCH1, MUC4, MTDH, NSD3, ROPN1B, MEF2B, TMC6, RELN, RPL9, SYNJ1, SPHKAP, EXO1, SST, ANKRD27,
MEF2C, HNRNPA2B1, MIB2, SPAG5, EHF, BCR, ACAD9, SEMA3E, SLC5A6, NBR2, EFL1, ASGR1, ANKZF1, SH3BP2, ZNF536, ERO1B, KNTC1, RIMS1, TTK, ESRRG, ADAMTS7, LLGL1, LYST, PDLIM5, HIVEP3,
GRIN3B, CDCA7L, SV2C, CACNA1G, DDX11, OSGIN1, KIF21A, ACSM4, CCDC81, ATXN3, MC5R, ZNF366, RBP2, ANKRD30A, PPP1R13L, LEPROTL1, COL4A5, SBDS, HECW2, IFIT1, OR52N4, FIGNL1, STAG2, SLC2A4, ZNF519,
ARFGEF1, DPH2, PHF24, SPTB, MIA2, TTC3, FAM221B, RGS13, KRT83, FREM2, EIF5B, CASC3, LAMC3, WNT7B, TOP2A, FAT3, SERINC4, PRMT8, ZNF141, CACNA2D4, SGK2, BTK, TRIM49C, POU3F2, UPK1A,
HELZ2, COL6A3, SNX31, ST6GAL2, PRMT7, CREBZF, ZFP82, PTGFRN, CLEC10A, UNC80, OVCH2, PAPLN, ACMSD, ALS2, BCL2, EFCAB6, LHX1, ZNF521, ULK2, SZT2, PRKDC, CGN, CDRT15L2, LGR4, PRKD1,
AP3D1, CDSN, LILRA6, HGS, PCCB, SEC22C, EDEM1, MYLK, OR2G2, TBCE, HMCN1, DSCAM, KIF16B, CDC42BPG, EZH2, TTC39B, KCNH8, SCN10A, TECTA, DOCK10, POTEF, ANXA4, PLA2G4C, FAM20A, AGK,
CDH20, KIAA1549, HYDIN, SH3PXD2A, SDS, TTN, ADAMTS17, RXRB, FSTL5, FMN1, IFT140, PRRC2B, PCDH17, HSPA12A, ZNF268, DHX57, NRG3, ERN1, UBE2QL1, ADGRG4, FREM3, GPR17, NPIPB15, ASB15, PLEKHF1,
SULF2, CEMIP2, NLRP5, RIPOR1, PDHX, LCT, EPHB3, ADNP, ITGAD, BEST1, NHSL3, SMARCA2, ABCB4, SERHL2, MTA3, PCDHGA10, TRIM26, PCLO, ZNF233, DHX34, ACACB, TBR1, NPFFR2, PCDHA9, IRF8,
CFDP1, ZBTB45, SFRP4, SKI, AGL, AIRE, EPPK1, IGF2BP1, ZIM2, ABCB5, CCL16, SLC9A4, NACA, GPR149, NAT10, PHRF1, SPATA31D4, ZBTB21, OSBPL3, ZNF568, IARS2, PTGS1, CDH8, NEB, AKNA,
RPP25, OR2A14, CAMTA1, ALS2CL, SEZ6L2, SDSL, VDR, NT5DC2, ABCC3, KBTBD13, TNRC6B, NBEA, TAGAP, PPP1R9A, RNF169, AZU1, PIBF1, KMT2D, TMEM132E, ACAA2, CEP120, COL4A4, HLA-DMB, PKHD1L1, NIPAL4,
GNA13, SERPINA9, PSG11, SPRY2, ZC3H14, LMAN1L, GPSM2, USP46, LRRC45, ZNF77, FNDC3A, CAPN14, TSPEAR, CCL11, OGDH, ZNF407, RGS11, CACNA2D1, ADAMTS16, TLL1, TMTC3, HAT1, TRO, PLIN2, RAN,
PICK1, CCNT2, PCDHB11, ZNF831, IP6K2, PPP1R13B, SLC7A6, SLC13A1, ZNF117, BICD1, LTBR, MUC21, B3GNT8, GPHN, CHN2, ADAM21, BORCS8-MEF2B, ASB8, FMO6P, OR14K1, RIN3, TRPM3, DENND2C, TNS1, SNAP25,
BRAT1, SALL3, ST8SIA2, CREM, IFNA8, ZNF777, NEURL1, ENPP3, PKD1L1, PTPRS, ZNF408, RNF183, DYNC1LI1, ESRRB, TOX3, SDK1, TRAPPC12, CLUH, DCHS2, SMARCC1, AKAP12, H3-5, DYSF, FUT5, TP53,
DENND2A, OR56A3, VPS33B, SHISA5, LRRN3, TRIM16, TLN2, GPR153, CDH12, DNAJC13, ZNF530, PRUNE2, GPR4, PIK3CG, CHRM5, RAVER2, PTCD3, CCNB2, ITGA1, TRIM66, CHD4, CSMD1, FBN2, LCN1, LLGL2,
CEP63, DRC11, PCDHGA7, CCDC18, IGHV1OR21-1, PTPRB, HUNK, VN1R4
